ANXA10 (Homo sapiens): relations recorded in curated interaction databases

ANXA10 interacts with AGR2 (BioGRID) [PMID 31436131]; BAG3 (BioGRID) [PMID 23824909]; BLVRB (IntAct/BioGRID) [PMID 32296183]; CUL4A (BioGRID) [PMID 31052599, 33277615]; EDC3 (IntAct/BioGRID) [PMID 21516116, 25416956, 29892012, 31515488, 32296183]; PKD1 (BioGRID) [PMID 34324862]; TSG101 (BioGRID) [PMID 34032966]; VCP (BioGRID) [PMID 35562734].